Organism: Homo sapiens
Source: miEAA, miRTarBase mature

microRNAs (10):
hsa-miR-423-5p, hsa-miR-3660, hsa-miR-3184-5p, hsa-miR-628-5p, hsa-miR-6801-3p, hsa-miR-4526, hsa-miR-210-5p, hsa-miR-296-5p, hsa-miR-106b-5p, hsa-miR-6810-3p

microRNA set: TRIM41
